Organism: Homo sapiens
Source: Harmonizome dataset InterPro Predicted Protein Domain Annotations
Set type: protein domain
Association: protein-protein domain associations by sequence similarity to domain signatures
Measurement: association by computational motif search

Genes (8):
CPA4, CPA2, CPA5, CPA3, CPB2, CPB1, CPA6, CPA1

Gene set: Proteinase inhibitor, carboxypeptidase propeptide
Link: https://www.ebi.ac.uk/interpro/entry/IPR003146
